# Cystitis

Organism: Homo sapiens
Source: Harmonizome dataset CTD Gene-Disease Associations
Set type: disease
Association: gene-disease associations by manual literature curation
Measurement: association by literature curation

Genes (1406):
RELA, IL11, NGF, POMC, IL6, TNF, IL1B, CASP3, IL10, BAX, BCL2, CASP8, FAS, CAT, CCL2, IFNG, CASP9, PTGS2, NOS2, CXCL8, DDIT3, TGFB1, SOD2, HMOX1, PARP1,
ALB, JUN, MPO, FASLG, MAPK1, IL4, AKT1, ICAM1, MAPK3, CDKN1A, FOS, NOS3, MYC, BCL2L1, SOD1, IL1A, ABCC1, TP53, ABCC2, NFKBIA, STAT1, AGT, NFKB1, NFE2L2, STAT3,
VEGFA, IL2, GSTP1, ABCB1, VCAM1, MCL1, SERPINE1, GADD45A, DUSP1, NQO1, GSR, H2AX, CCL3, GCLM, CASP1, EGR1, CDKN1B, EDN1, TNFSF10, CXCL10, CASP6, GSK3B, MMP9, GCLC, MMP14,
MAPK14, CEBPB, XIAP, MAPK8, CYP3A4, BAK1, MDM2, BIRC3, GPX1, HSPA1A, ID2, GSTM1, PTGS1, MMP1, CCN2, EGFR, MMP2, BAD, FOSL1, BIRC5, RELB, TFRC, CYP1A1, ODC1, HSPA5,
COL1A1, GSTA1, CYCS, CYP1A2, CCND1, CTNNB1, MAP2K1, APP, CXCL2, TIMP1, HSF1, PRKCE, TOP2A, G6PD, TLR4, THBS1, BTG1, KLF4, RPS6KB1, FOXO1, XDH, CLU, IL12B, FN1, CSF2,
TNFRSF10B, NFKB2, CD86, SLC7A11, CFLAR, IGF1, PECAM1, CEBPA, CREB1, ABCG2, GPX3, CCL5, RB1, CDK4, HSPA1B, FOSL2, PPARG, BID, CASP2, JUNB, CASP7, UGT1A6, BNIP3, CD14, TXNRD1,
TNFAIP3, CYP2E1, ABCC3, NR3C1, TYMP, NPPB, TLR2, CCNB1, PLAU, BIRC2, IFRD1, TH, HSPB1, EDNRB, LHB, CXCL1, TNFRSF1A, HIF1A, CRYAB, FSHB, XBP1, HSPA8, CTSB, MGMT, CHEK1,
ATF4, NCF2, PLAT, CPT1A, IL5, GBP1, CD44, S100A11, SLC22A5, SREBF1, REL, ID3, PRKCD, INS, TGFA, LIF, BHLHE40, RORA, CKM, CDK1, REN, LBP, FASN, MT2A, IGFBP3,
PCNA, HSPD1, SIRT1, MTOR, PPP1R15A, CCNE1, INHBA, SOCS3, SELE, PRL, MKI67, IL12A, PLAUR, SLC20A1, LCN2, HGF, CD36, KLF6, CDK2, IL18, PRNP, SPARC, MIF, LDHB, GPT,
APOE, JUND, SAT1, TF, TNFSF9, NPPA, TIMP2, UCP2, TGFBR2, MAP2K4, MMP3, CTSD, NFAT5, RGS2, PLA2G4A, SQSTM1, CYP2C9, AIFM1, TIMP3, FADD, HSD11B2, ADIPOQ, BBC3, CYBA, ADM,
IL13, CYBB, JAK2, CHUK, ABCC4, MAP2K2, CDH1, CRH, IER3, DUSP4, IRS1, SDC1, SPP1, TAP1, ITPR1, COL3A1, CHEK2, CALCA, MAPK9, EIF2S1, EIF2AK3, EGF, MUCL1, MAOA, CYP2B6,
GSTA2, NCF1, SNCA, BAMBI, MMP13, SLC22A8, CTH, CCND2, CD83, TRIB3, ATF3, FDFT1, GDF15, KLF5, AVP, SLC2A2, SP1, EGR2, SLC3A2, IRF1, CAPN2, IGFBP4, SLC22A7, ATF6, P4HA1,
ABCC5, S100A9, CAV1, PMAIP1, FGF2, BDNF, DDIT4, RPS6, PROCR, LMCD1, THBD, NR1I2, ACE, CD40, ALDH1A1, PDK1, BAG3, ALDH2, EPO, GFAP, PTK2, ZFP36L1, F2, RAC1, SERPINB2,
LEP, TERT, CYP1B1, SLPI, LTBR, GADD45B, FTH1, ATP7A, SOCS1, ADRB2, S100A4, MMP10, CYP3A5, CCL4, CKB, ABCA1, DNMT1, NFE2L1, TXNIP, KRT8, SRXN1, LDLR, ORM1, G0S2, TNFRSF1B,
ALDOA, CCNA2, ETS2, GSTT1, IL1RN, CITED2, TGFB2, RGS16, AKAP12, CRP, E2F3, HPGD, TAFA5, GGT1, MAP1LC3B, PHLDA1, CDKN1C, SFPQ, PLA1A, IRAK2, NUPR1, SGK1, MBP, DNAJB1, IKBKB,
SELL, F3, F2R, SESN1, TAGLN, FLT1, ERBB2, E2F1, NEDD9, TCF4, UGT1A1, GPAM, EIF2A, CCR5, GJA1, FBXO32, UGCG, CYP2C8, TRAF6, CFB, ATM, C3, HRAS, PLA2G2A, MMP7,
UCP1, IGF1R, IVNS1ABP, CREBBP, AKT2, IER5, CD55, PPARGC1A, CCL20, PDGFRB, SCD, CEBPD, DKK1, PDGFB, IRS2, CP, MT1G, TOB1, SLC16A6, LDHA, GLUL, PER2, SLC30A1, IL6ST, TAC1,
IRAK1, S100A8, MIR150, TNFRSF11B, CLK1, MT1E, SRSF1, PGF, MAP2K6, CX3CL1, POR, RARA, TRIM63, NOS1, STC1, NR4A1, MT1A, PTGER2, FMO5, GEM, TGM2, VLDLR, SLC11A2, CSTA, BCL2L11,
KEAP1, DUSP10, TCIM, TNFRSF10A, CXCL5, TNC, CCNG2, TXN, ATP1A1, PSME4, RRM2, BCL3, RFC3, NR2F2, TFPI, MAPK10, ARRDC3, PNPLA2, ENPP2, PDE4B, AFP, BECN1, LYN, BCAT1, IKBKG,
PHLDA2, MAP3K8, SLC2A1, HSPA4, BRCA1, ABCB11, ADIPOR2, ME1, EIF4EBP1, HSP90B1, IL15, FHL1, PSPC1, CFTR, GAPDH, SULT1A1, PON1, SLC40A1, RASSF1, PCK1, NOTCH1, CCL11, CXCR4, CCPG1, AKR1B1,
NT5E, CLDN4, FSCN1, COL7A1, HMGB1, SLC29A1, GLS, IGFBP1, ALAS1, CASP4, BTG2, HMGCS1, PRC1, ISG15, HMGCS2, AQP3, NR4A2, PGD, COL18A1, SFN, SNAI1, FGF7, LTA, RIPK1, SPSB1,
ALAD, FCGR2B, VWF, LPO, DUSP2, SQLE, SRSF7, FABP4, SERINC3, ANKRD37, KAT2B, BCL10, CYP19A1, APLN, CS, EDNRA, PPARD, PTGER4, ADAMTS1, FYN, HBEGF, HMBS, MT1X, ESR1, HSD11B1,
TMPO, PIGA, PLPP3, TDO2, CSRP3, GDNF, TYMS, SAMHD1, RNF19B, RAD51, PRKCB, IL1R2, ASPH, SESN2, TGFBR1, UPK3A, APAF1, PTGIS, CCL22, MDK, NCOA2, PANK1, PPARA, APEX1, ADRB1,
ACKR3, MCM4, ERN1, S100B, CSF1, VDAC1, RXRA, CD38, ALDH3A1, JAK1, DNAJB4, BRCA2, APOB, DUSP6, NR1I3, AOC1, ISG20, SRM, PTGES, HMGCR, PRDX1, PIM1, TRAF1, POLA1, ID1,
EPHX1, TNFAIP6, MTR, COA7, IGF2, LPAR1, ANGPT1, ANXA1, CCND3, CD81, ACHE, ADAM17, LCK, C1QA, DIABLO, GSTA5, BMAL1, IL23A, RASSF4, CCN4, TUFM, GAS2, INSIG1, RND1, HES1,
HMGB2, SLC1A2, ELOVL6, SERPINB1, FANCC, LYZ, CYP11A1, VDR, HBP1, MGST2, MXD1, MAP2K3, IL2RA, PTEN, TICAM2, CDC6, F2RL1, HMOX2, GPR137B, GOLGA4, RASD1, DNAJB9, UGT1A8, XAF1, NAMPT,
MSMO1, PF4, VIM, AKIRIN2, YWHAE, TRIB1, VASP, B4GALT1, SLC51B, SLC22A1, UPP1, ZFP36, GOT1, GSTM3, FUBP1, CBR1, CD151, CISH, VNN1, WNT5A, SDC2, ALCAM, ACTB, C1QB, NDRG2,
ITGB2, GCH1, PRLR, BGLAP, SLC16A1, CANX, FOSB, CSF2RB, DPYSL3, UBE2B, PPP3CA, ETS1, NES, STAR, CAPN1, CTSL, ZNF552, AR, PER1, WT1, ABCB4, SLC22A6, BMP4, BMP2, RGCC,
MMD, STX3, FOXO3, PIR, KLF2, IREB2, CDKN2D, TCF7L2, RBBP8, PRDX2, COL1A2, HSP90AA1, IGFBP5, TJP1, NR0B2, GLRX, CD74, EIF3A, IFIH1, COL8A1, TMT1A, GLI1, TMEFF1, UBC, IFIT1,
FANCI, DUSP8, SELP, ANXA4, ABCC6, DES, SLCO4C1, FCER1G, MKNK2, FZD7, SLCO4A1, MASP1, ACTA2, TFAM, NME1, GSTA4, BASP1, SLC5A3, TM4SF1, CDA, ARHGDIB, SLC25A1, CALR, MAP3K1, HERPUD1,
AHR, ELMO1, IRAG2, HSPH1, UGT1A7, IFNB1, HK2, STC2, SOX9, TOP1, STAT5B, INHA, AGR2, HIGD1A, IFNA1, TNFSF11, RUNX2, TUBA1A, TAT, CDC25C, RAF1, LSP1, RBPMS, SRGN, CPT1B,
ERBB3, ALDOC, ITM2A, BIRC6, KDR, SKP2, GPNMB, GAS6, HSPA2, DUSP5, PLG, NBN, GPAT3, ESD, CHORDC1, GPX2, STAT2, COMT, EPHX2, MAGED1, CRLS1, BDH1, TP53INP1, FANCD2, TES,
ARNT, IL17A, COL4A1, FBXO34, MYLK, EPOR, PRKACA, RAMP1, SPON2, PDLIM7, IRF9, GSTM2, SRC, PHGDH, HP, P4HB, SP4, GRN, GJB1, JAG1, AGTR1, SERPINH1, PJA2, JADE1, PLEKHA2,
LAT, BCL2L2, CYP2S1, MARCKS, MMP12, GUSB, PDCD4, PSAT1, MYD88, NPM1, MSH2, CHKA, OLFML3, CSRP2, ANGPT2, IFIT2, HLA-A, BMP2K, IGF2BP3, HEATR1, NDUFS2, IL12RB2, HSD17B4, ANGPTL4, XRCC3,
IGFBP7, PLSCR1, ANKRD1, TUBA4A, PLD1, CXCL9, ITGAM, IPO4, RGL1, TIFA, ACO2, DNAJA1, MYH7, ITGA4, MAP1B, MGST1, PHB1, ANAPC1, MR1, ATP8A1, FAR1, MORF4L2, SATB2, GUCY1B1, NOLC1,
CPS1, CYP2C19, MSR1, SFRP2, XPC, ACTG2, ITGB7, CD58, REV1, LZTFL1, MOCOS, IGFBP2, ENC1, NDRG1, MX1, RPS6KA3, CSK, HDAC1, SMAD2, PRP4K, CD80, NTRK2, HNF4A, UGT1A10, SRI,
PTCH1, PLTP, HHAT, ABCD3, MALAT1, OSMR, GNAI2, PTPRC, BDKRB1, TIGD2, PIEZO2, CCR2, ERCC1, SELENOP, PSAP, HBB, CD69, TSC22D3, POSTN, BACE1, PLIN2, TALDO1, S100P, KIF3A, REV3L,
TBK1, SMTN, COL15A1, TMEM140, DRAM1, TENT5C, ATF2, TFPI2, IL3, JMJD1C, NFE2L3, TBX21, ARHGAP5, CD70, ITGA2, NOL3, UCP3, PPP2CA, ARG2, B2M, NRP1, FGA, LGALS1, SLC10A1, NEDD4L,
HOMER1, MIR21, LMNA, SFTPD, RPA3, PMS1, MCCC2, HNRNPA2B1, LTB, AURKA, GSS, HSP90AB1, RPL6, ECHS1, XPA, PITPNC1, PPP1R2, H2BC5, TENT5A, SCARB1, PHLDA3, POLE2, KLHL24, ATF5, NFIB,
RHOB, DEK, CYP2J2, PSD3, CD93, DBP, BIK, SLC2A3, CCNE2, PPP1R3C, IFIT3, AKR1C3, CASP12, ACAN, FKBP5, SLK, RALA, GALM, TRAF3, ITGAV, LAMC2, LPIN1, TPM1, CADPS2, SLC6A12,
CXCR2, TMEM158, ACP3, CXCL12, HBG2, FKBPL, ZEB1, MTREX, EFCAB7, SLC2A5, TGIF1, MYL2, COX17, HOPX, HILPDA, WDHD1, AGPAT3, ARID5B, ATXN3, HMGCL, H1-10, BST2, CYP17A1, PDK4, MTHFD2,
RND3, CCL7, LOX, NFKBIZ, STAT5A, NREP, ATP5F1A, ALOX5AP, CYLD, SON, CRY1, RARB, RIGI, ARMC10, FAM13B, TSPYL2, ZFAND2A, TAF5, ZNF395, PRDX3, RBP4, CHML, AOX1, CES2, PTGFR,
RRAS, CD274, NCOA4, PFKFB4, PPM1A, SLC38A2, GBP2, LGALS3, RGS4, COL2A1, ERRFI1, MSH6, EI24, SLC22A9, NPR1, CCR3, PELI1, TYROBP, SIAH2, GULP1, PDCD5, MANF, TJP2, SDCBP, ALS2,
RHOQ, CYC1, ALOX5, RREB1, EPB41L2, ZNF652, ICAM3, TAF5L, SEMA4G, FAM13C, FBXO11, CTSS, CHAC1, HMMR, SOX4, TRPV1, XRCC6, SLC11A1, ADCY7, FBXO30, LRRFIP1, NABP1, TRPV6, IDO1, NFATC3,
EREG, CPT2, MAFF, SDC4, CXCL3, OGG1, WEE1, LIPC, FANCG, HDAC4, ARF1, TRAF4, FPR2, KYAT3, ISLR, PRRX2, RCHY1, TTC7B, WDR47, HSPA14, IL15RA, S100A10, LMNB1, ASS1, CA2,
MAOB, PKM, RIPK2, ITGB1, PMEPA1, SP3, SFXN1, FCGR2A, RUNX3, SERPINA6, IFI44, APC, NGFR, BNIP3L, HNRNPDL, SMAD3, CDC20, PRKCA, NFKBIB, SELENBP1, SPHK1, ANXA2, RHOA, IL17RA, TEX261,
BCOR, EFNA4, PPIB, KCMF1, MXI1, GNA13, NET1, GSTA3, UGDH, MME, LY96, HAMP, CYP8B1, ACAA2, MAP4K4, MAP3K7, CD68, TPM3, ERBB4, GLIPR1, OGA, ANXA5, ABCG1, NDUFA10, PRSS12,
ACACA, BTK, MSRB2, MT1H, RGS1, OTC, IL6R, EIF1, LAPTM5, FABP1, IL33R, NR1D1, ACO1, SOCS2, SORBS1, SLC39A10, DLAT, COL4A2, LIPG, CCNL1, GPC1, GH1, PGM1, ASNS, DBN1,
HPRT1, PGR, RAB21, TICAM1, DDX50, CD109, NT5C2, CLDN1, INHBE, LAMB1, CCN1, EEF1A1, IDH1, NUSAP1, CSF3, APOA1, CAMK2A, CDC42, TP53I3, MT1F, SPON1, PDPK1, HNRNPH1, BSG, KPNB1,
GDA, KLK2, LAD1, KAZN, PAEP, AIF1L, HLA-DRA, IL27RA, ACOX1, PTP4A1, LTF, MT3, CDH13, SLCO2A1, EIF4A2, PSMD12, CD8A, DIO3, WSB1, HPSE, BGN, MAP3K5, GAP43, DPP4, ITGB3,
ATP5F1B, FABP3, SLC2A4, SERPINB5, DST, MT1M, CCDC88A, LY6E, DENND2B, SSB, HSF2, TENM2, NME6, SLC22A2, BUB1B, DOP1A, TPD52L1, SAA3P, TPD52, CAMK4, EIF2AK2, TUBB2B, ALPL, MPC2, HCLS1,
NETO2, GOLGA2, SMC6, P2RX5, HNRNPD, LARP1B, ALPK2, TTC39C, SH3YL1, ADCYAP1, DYNLL1, CALD1, TNFAIP8, SMC2, CDKN3, UNG, CNR1, AREG, BACH1, GLO1, GHR, THRSP, BUB3, CUX2, PGM2,
UGT2B4, DCAF8, DLGAP4, MTUS1, GRB10, LGALS3BP, TCF19, CAPG, PLK4, ELF3, TTR, FUT3, CYP24A1, BIRC7, VMA22, SYTL1, TFF1, CAMK2D, FOXP1, NEFH, NR2F1, RBBP4, SRSF6, PLPPR1, STXBP6,
SPART, IGSF6, MRPL49, SLC39A11, EIF1AX, RYBP, LPGAT1, CREM, GAD1, ADORA2A, PRKAA2, EEF1G, SLC16A3, TMEM97, IL7, CCR7, MAPT, FLRT3, EPHA2, BRWD1, KANK1, WARS1, PEX2, TNFRSF19, DVL1,
ADORA2B, RTP4, PDGFRA, DFFA, SULF2, LPL, HNF1A, MORN2, NOX4, ZNF79, LSS, DNASE1, PCSK2, COBL, GASK1B, MLPH, SOCS5, MANEA, NAA15, TNFSF14, AGTRAP, BBS4, RSAD2, CPE, CIDEA,
SMOX, HMGA2, PRDX6, TSC2, EFNB2, MAPKAPK2, ACADVL, GPER1, HAS2, ATR, INSIG2, GRIN2A, HCRT, JCHAIN, DIO2, PPAN, PRTN3, SLC14A2, CLK4, IL32, RECQL, PNISR, MATK, SMOC1, FH,
TSPAN4, GIPC1, PTPN11, TEK, GPX4, NFIX

Link: http://ctdbase.org/detail.go?type=disease&acc=MESH:D003556
